Organism: Canis lupus familiaris
Source: Gene Ontology annotations
Aspect: biological process
Evidence codes: IEA electronic annotation

Genes annotated directly (2):
- EDN1 (endothelin 1): involved in, IEA
- EDNRA (endothelin receptor type A): involved in, IEA

Further genes annotated to more specific terms (2):
- SOX9 (SRY-box transcription factor 9)
- GSC (goosecoid homeobox)

GO term: neural crest cell fate commitment
The process in which a cell becomes committed to become a neural crest cell.
Identifier: GO:0014034
Parent terms: is a stem cell fate commitment; part of neural crest formation; part of neural crest cell differentiation
Child terms with annotated genes: neural crest cell fate specification (2)
